MYH7B (Homo sapiens): relations recorded in curated interaction databases

MYH7B interacts with ACO2 (BioGRID) [PMID 26344197]; ACTN4 (BioGRID) [PMID 26344197]; ALDOA (BioGRID) [PMID 26344197]; ALDOC (BioGRID) [PMID 26344197]; AP4B1 (BioGRID) [PMID 33961781]; BCLAF1 (IntAct/BioGRID) [PMID 26496610]; C5orf24 (BioGRID) [PMID 33961781]; CACNA2D1 (IntAct/BioGRID) [PMID 26496610]; CCT2 (BioGRID) [PMID 33961781]; CCT3 (BioGRID) [PMID 33961781]; CCT4 (BioGRID) [PMID 33961781]; CCT5 (BioGRID) [PMID 33961781]; CCT6A (BioGRID) [PMID 33961781]; CCT6B (BioGRID) [PMID 33961781]; CCT7 (BioGRID) [PMID 33961781]; CCT8 (BioGRID) [PMID 33961781]; CFTR (IntAct/BioGRID) [PMID 26618866]; CHTOP (BioGRID) [PMID 33961781]; CKB (BioGRID) [PMID 26344197]; COPS7B (IntAct/BioGRID) [PMID 26496610]; CYC1 (BioGRID) [PMID 26344197]; DDX39A (BioGRID) [PMID 32393512]; DSCC1 (BioGRID) [PMID 33961781]; ESR2 (IntAct) [PMID 21182203]; ETFDH (IntAct/BioGRID) [PMID 32296183].
MYH7B interacts with FXR1 (IntAct/BioGRID) [PMID 26496610]; GPD1L (BioGRID) [PMID 26344197]; HLCS (IntAct/BioGRID) [PMID 30021884]; HSPA8 (BioGRID) [PMID 33961781]; ISG15 (BioGRID) [PMID 33024031]; KPNA4 (IntAct/BioGRID) [PMID 26496610]; KRT39 (BioGRID) [PMID 33961781]; LRRCC1 (IntAct/BioGRID) [PMID 28514442, 33961781]; MAPT (IntAct) [PMID 32812023]; MRPS27 (IntAct/BioGRID) [PMID 26496610]; NCBP2 (IntAct/BioGRID) [PMID 26496610]; PDCD6 (IntAct/BioGRID) [PMID 26496610]; PDCL (BioGRID) [PMID 33961781]; PGAM5 (IntAct/BioGRID) [PMID 26496610]; PITX1 (IntAct/BioGRID) [PMID 32296183]; POLDIP3 (IntAct/BioGRID) [PMID 26496610]; QRICH1 (IntAct/BioGRID) [PMID 32296183]; RBBP5 (IntAct/BioGRID) [PMID 26496610]; RBPMS (IntAct/BioGRID) [PMID 32296183]; SEC62 (IntAct/BioGRID) [PMID 26496610]; SLFN11 (BioGRID) [PMID 33536335]; SMYD1 (IntAct/BioGRID) [PMID 23455924, 32296183]; SP1 (BioGRID) [PMID 22266860]; SRRM1 (IntAct/BioGRID) [PMID 26496610]; TCP1 (BioGRID) [PMID 33961781].
MYH7B interacts with TLE5 (IntAct/BioGRID) [PMID 32296183]; TMEM183A (BioGRID) [PMID 33961781]; TNS2 (IntAct/BioGRID) [PMID 25814554]; TPM1 (BioGRID) [PMID 26344197]; TPM3 (BioGRID) [PMID 26344197]; TPM4 (BioGRID) [PMID 26344197]; TRPC4AP (BioGRID) [PMID 26496610].